Organism: Homo sapiens
Source: miEAA, TransmiR Transcription factors precursor

microRNAs (458):
hsa-mir-3620 hsa-mir-6511b-1 hsa-mir-200c hsa-mir-7108 hsa-mir-4755 hsa-mir-613 hsa-mir-1262 hsa-mir-1909 hsa-mir-3120 hsa-mir-4648 hsa-mir-5090 hsa-mir-4306 hsa-mir-544b hsa-mir-1205 hsa-mir-762 hsa-mir-32 hsa-mir-548c hsa-mir-7705 hsa-mir-6133 hsa-mir-4723 hsa-mir-3199-2 hsa-mir-33b hsa-mir-5697 hsa-mir-6739 hsa-mir-181b-1
hsa-mir-4669 hsa-mir-107 hsa-mir-4707 hsa-mir-5047 hsa-mir-5581 hsa-mir-7856 hsa-mir-1181 hsa-mir-6775 hsa-mir-6729 hsa-mir-3680-2 hsa-mir-4782 hsa-mir-4673 hsa-mir-630 hsa-mir-6894 hsa-mir-6884 hsa-mir-639 hsa-mir-6781 hsa-mir-10400 hsa-mir-6505 hsa-mir-3160-1 hsa-mir-3677 hsa-mir-3175 hsa-mir-1204 hsa-mir-10394 hsa-mir-491
hsa-mir-1293 hsa-mir-4738 hsa-mir-6866 hsa-mir-877 hsa-mir-4639 hsa-mir-1207 hsa-mir-6090 hsa-mir-103a-1 hsa-mir-6838 hsa-mir-5188 hsa-mir-632 hsa-mir-4727 hsa-mir-3158-1 hsa-mir-590 hsa-mir-4519 hsa-mir-5091 hsa-mir-103a-2 hsa-mir-3137 hsa-mir-6787 hsa-mir-4730 hsa-mir-578 hsa-mir-4712 hsa-mir-7-1 hsa-mir-548aw hsa-mir-616
hsa-mir-3942 hsa-mir-550a-1 hsa-mir-100 hsa-mir-34a hsa-mir-361 hsa-mir-6132 hsa-mir-6747 hsa-mir-5187 hsa-mir-4666a hsa-mir-4741 hsa-mir-939 hsa-mir-634 hsa-mir-12122 hsa-mir-564 hsa-mir-8072 hsa-mir-6821 hsa-mir-3188 hsa-mir-7106 hsa-mir-4436b-1 hsa-mir-200a hsa-mir-8077 hsa-mir-200b hsa-mir-5192 hsa-mir-1273c hsa-mir-6783
hsa-mir-1281 hsa-mir-3177 hsa-mir-3164 hsa-mir-4660 hsa-mir-7706 hsa-mir-567 hsa-mir-3651 hsa-mir-6806 hsa-mir-6804 hsa-mir-636 hsa-mir-1229 hsa-mir-1287 hsa-mir-6868 hsa-mir-6847 hsa-mir-3189 hsa-mir-4744 hsa-mir-12127 hsa-mir-6848 hsa-mir-611 hsa-mir-7976 hsa-mir-4482 hsa-mir-8086 hsa-mir-6797 hsa-mir-2110 hsa-mir-4295
hsa-mir-1538 hsa-mir-765 hsa-mir-1908 hsa-mir-6869 hsa-mir-4498 hsa-mir-1248 hsa-mir-320a hsa-mir-6859-3 hsa-mir-6785 hsa-mir-2355 hsa-mir-1306 hsa-mir-4657 hsa-mir-6515 hsa-mir-1276 hsa-mir-4684 hsa-mir-6761 hsa-mir-1291 hsa-mir-3064 hsa-mir-27b hsa-mir-12119 hsa-mir-548ar hsa-mir-125b-1 hsa-mir-940 hsa-mir-4515 hsa-mir-761
hsa-mir-4638 hsa-mir-2861 hsa-mir-6814 hsa-mir-4754 hsa-mir-4467 hsa-mir-561 hsa-mir-647 hsa-mir-7114 hsa-mir-4706 hsa-mir-3939 hsa-mir-6749 hsa-mir-619 hsa-mir-4644 hsa-mir-1294 hsa-mir-1825 hsa-mir-6740 hsa-mir-4315-1 hsa-mir-1288 hsa-mir-576 hsa-mir-7111 hsa-mir-151a hsa-mir-6529 hsa-mir-6748 hsa-mir-6770-3 hsa-mir-4664
hsa-mir-2276 hsa-mir-1343 hsa-mir-548am hsa-mir-3133 hsa-mir-3150a hsa-mir-1302-3 hsa-mir-744 hsa-mir-7845 hsa-mir-10396a hsa-mir-3138 hsa-mir-6728 hsa-mir-3960 hsa-mir-4771-2 hsa-mir-18a hsa-mir-558 hsa-mir-5690 hsa-mir-3611 hsa-mir-4635 hsa-mir-1302-10 hsa-mir-5696 hsa-mir-1255a hsa-mir-1302-9 hsa-mir-4308 hsa-mir-6509 hsa-mir-7112
hsa-mir-6779 hsa-mir-6862-2 hsa-mir-6877 hsa-mir-3614 hsa-mir-3140 hsa-mir-1256 hsa-mir-378j hsa-mir-4659a hsa-mir-4440 hsa-mir-4691 hsa-mir-6826 hsa-mir-6516 hsa-mir-6733 hsa-mir-6817 hsa-mir-6805 hsa-mir-20a hsa-mir-6832 hsa-mir-6777 hsa-mir-6786 hsa-mir-3180-3 hsa-mir-4761 hsa-mir-6825 hsa-mir-6846 hsa-mir-766 hsa-mir-6895
hsa-mir-5009 hsa-mir-3917 hsa-mir-4765 hsa-mir-7109 hsa-mir-3652 hsa-mir-4794 hsa-mir-9-1 hsa-mir-148b hsa-mir-6802 hsa-mir-191 hsa-mir-4470 hsa-mir-6511a-1 hsa-mir-3180-2 hsa-mir-597 hsa-mir-3684 hsa-mir-6844 hsa-mir-4315-2 hsa-mir-3122 hsa-mir-6888 hsa-mir-7851 hsa-mir-6766 hsa-mir-1292 hsa-mir-6789 hsa-mir-6890 hsa-mir-4504
hsa-mir-1271 hsa-mir-4757 hsa-mir-425 hsa-mir-548au hsa-mir-6812 hsa-mir-3613 hsa-mir-6862-1 hsa-mir-2467 hsa-mir-937 hsa-mir-1843 hsa-mir-6070 hsa-mir-6750 hsa-mir-6859-1 hsa-mir-6769a hsa-mir-141 hsa-mir-5194 hsa-mir-4769 hsa-mir-1236 hsa-mir-6514 hsa-mir-3130-2 hsa-mir-6850 hsa-mir-19b-1 hsa-mir-1302-2 hsa-mir-3180-4 hsa-mir-6762
hsa-mir-4779 hsa-mir-607 hsa-let-7g hsa-mir-10392 hsa-mir-4676 hsa-mir-640 hsa-mir-10397 hsa-mir-6753 hsa-mir-6839 hsa-mir-4448 hsa-mir-146b hsa-mir-3618 hsa-mir-3941 hsa-mir-593 hsa-mir-6827 hsa-mir-6758 hsa-mir-7150 hsa-mir-4713 hsa-mir-550a-2 hsa-mir-2278 hsa-mir-1266 hsa-mir-3198-2 hsa-mir-4442 hsa-mir-4804 hsa-mir-6893
hsa-mir-612 hsa-mir-23b hsa-mir-658 hsa-mir-591 hsa-mir-423 hsa-mir-943 hsa-mir-4651 hsa-mir-4742 hsa-mir-4522 hsa-mir-550a-3 hsa-mir-6818 hsa-let-7i hsa-mir-4655 hsa-mir-580 hsa-mir-4647 hsa-mir-4508 hsa-mir-6831 hsa-mir-4786 hsa-mir-3913-1 hsa-mir-3678 hsa-mir-3143 hsa-mir-7110 hsa-mir-1225 hsa-mir-548k hsa-mir-196b
hsa-mir-5088 hsa-mir-4633 hsa-mir-559 hsa-mir-6824 hsa-mir-10526 hsa-mir-1238 hsa-mir-7113 hsa-mir-12130 hsa-mir-1244-1 hsa-mir-1289-1 hsa-mir-625 hsa-mir-1322 hsa-mir-4751 hsa-mir-6770-1 hsa-mir-3115 hsa-mir-623 hsa-mir-3193 hsa-mir-3944 hsa-mir-12115 hsa-mir-581 hsa-mir-659 hsa-mir-30c-1 hsa-mir-6798 hsa-mir-5094 hsa-mir-186
hsa-mir-181a-1 hsa-mir-3180-1 hsa-mir-5006 hsa-mir-6807 hsa-mir-4795 hsa-mir-3153 hsa-mir-4709 hsa-mir-5588 hsa-mir-4453 hsa-mir-33a hsa-mir-3615 hsa-mir-3195 hsa-mir-4444-1 hsa-mir-3200 hsa-mir-12129 hsa-mir-4441 hsa-mir-10393 hsa-mir-4517 hsa-let-7a-2 hsa-mir-8075 hsa-mir-6855 hsa-mir-2909 hsa-mir-6864 hsa-mir-601 hsa-mir-17
hsa-mir-664a hsa-mir-6755 hsa-mir-4753 hsa-mir-6741 hsa-mir-5703 hsa-mir-4762 hsa-mir-4523 hsa-mir-1304 hsa-mir-1307 hsa-mir-3121 hsa-mir-30e hsa-mir-6125 hsa-mir-583 hsa-mir-3184 hsa-mir-3658 hsa-mir-499a hsa-mir-9898 hsa-mir-3180-5 hsa-mir-21 hsa-mir-3190 hsa-mir-4449 hsa-mir-3928 hsa-mir-5092 hsa-mir-6801 hsa-mir-8066
hsa-mir-6734 hsa-mir-6881 hsa-mir-3912 hsa-mir-19a hsa-mir-7161 hsa-mir-624 hsa-mir-6878 hsa-mir-6778 hsa-mir-3648-2 hsa-mir-6840 hsa-mir-554 hsa-mir-6819 hsa-mir-589 hsa-mir-24-1 hsa-mir-8055 hsa-mir-1302-11 hsa-mir-3173 hsa-mir-6865 hsa-mir-9851 hsa-mir-6081 hsa-mir-553 hsa-mir-1914 hsa-mir-12114 hsa-mir-1278 hsa-mir-6876
hsa-mir-6759 hsa-mir-5001 hsa-mir-3657 hsa-mir-548d-1 hsa-mir-4503 hsa-mir-555 hsa-mir-4292 hsa-mir-933 hsa-mir-31 hsa-mir-3136 hsa-mir-92a-1 hsa-mir-6512 hsa-mir-3157 hsa-mir-4422 hsa-mir-1224 hsa-mir-378d-2 hsa-mir-1227 hsa-mir-3662 hsa-mir-644a hsa-mir-4668 hsa-mir-6849 hsa-mir-1234 hsa-mir-4674 hsa-mir-3191 hsa-mir-3146
hsa-mir-6803 hsa-mir-6854 hsa-mir-562 hsa-mir-6837 hsa-mir-3605 hsa-mir-548e hsa-mir-1296 hsa-mir-1206

microRNA set: TAF3
